Organism: Macaca mulatta
Source: Gene Ontology annotations
Aspect: biological process
Evidence codes: IEA electronic annotation

Genes annotated directly (1):
- ACE2 (angiotensin converting enzyme 2): involved in, IEA

GO term: angiotensin-mediated drinking behavior
The drinking behavior that is mediated by the action of angiotensin in the brain. Angiotensin stimulates the brain centers that control thirst.
Identifier: GO:0003051
Synonyms: angiotensin mediated drinking behavior
Parent terms: is a drinking behavior; part of brain renin-angiotensin system
